Organism: Rattus norvegicus
Source: Alliance of Genome Resources disease annotations
Evidence codes: IEA electronic annotation

Associated genes (1):
- Cfap91 (cilia and flagella associated protein 91): implicated via orthology, IEA based on CFAP91 (Hsa)

Disease: spermatogenic failure 51
A spermatogenic failure characterized by severe asthenoteratozoospermia with multiple morphologic abnormalities of the flagella resulting in reduced to absent motility that has material basis in homozygous or compound heterozygous mutation in the CFAP91 gene on chromosome 3q13.33.
Identifier: DOID:0112273
Synonyms: CFAP91-related condition; SPGF51
Parent terms: is a autosomal recessive disease; is a spermatogenic failure
